Disease: non-syndromic X-linked intellectual disability 21
Species: Xenopus laevis
Database: Alliance of Genome Resources disease annotations
Description: A non-syndromic X-linked intellectual disability characterized by a spectrum of cognitive neurologic impairments ranging from moderate mental retardation to high-functioning autism that has material basis in hemizygous mutation in the IL1RAPL1 gene on chromosome Xp21.3-p21.2.
Identifier: DOID:0112022
Synonyms: INTELLECTUAL DISABILITY, X-LINKED 21; MRX21; MRX34; XLID21; X-linked intellectual developmental disorder 21; X-linked mental retardation 21
Parent terms: is a non-syndromic X-linked intellectual disability; is a X-linked recessive disease
Evidence codes: IEA electronic annotation

Associated genes (2):
- il1rapl1.S (interleukin 1 receptor accessory protein like 1 S homeolog): implicated via orthology, IEA based on IL1RAPL1 (Hsa)
- il1rapl1.L (interleukin 1 receptor accessory protein like 1 L homeolog): implicated via orthology, IEA based on IL1RAPL1 (Hsa)
